# EDN1

Organism: Homo sapiens
Source: miEAA, miRTarBase mature

microRNAs (58):
hsa-miR-130a-3p, hsa-miR-33a-5p, hsa-miR-19b-2-5p, hsa-miR-6738-3p, hsa-miR-130b-3p, hsa-miR-759, hsa-miR-199a-5p, hsa-miR-4458, hsa-miR-450b-5p, hsa-miR-379-5p, hsa-let-7d-5p, hsa-miR-301a-3p, hsa-miR-664a-3p, hsa-miR-1279, hsa-miR-507, hsa-miR-4295, hsa-miR-1-3p, hsa-miR-557, hsa-miR-433-3p, hsa-miR-4769-3p, hsa-let-7e-5p, hsa-miR-98-5p, hsa-let-7b-5p, hsa-miR-1298-5p, hsa-let-7g-5p,
hsa-miR-3680-3p, hsa-miR-3666, hsa-miR-454-3p, hsa-miR-5001-3p, hsa-let-7c-5p, hsa-miR-125a-5p, hsa-miR-33b-5p, hsa-miR-6817-5p, hsa-let-7a-5p, hsa-miR-4727-5p, hsa-miR-19b-1-5p, hsa-miR-4710, hsa-miR-1294, hsa-miR-648, hsa-miR-6800-5p, hsa-miR-8060, hsa-miR-155-5p, hsa-miR-6831-5p, hsa-miR-301b-3p, hsa-let-7i-5p, hsa-let-7f-5p, hsa-miR-4500, hsa-miR-670-3p, hsa-miR-124-3p, hsa-miR-4328,
hsa-miR-3529-5p, hsa-miR-7154-5p, hsa-miR-6074, hsa-miR-19a-5p, hsa-miR-3927-3p, hsa-miR-520d-5p, hsa-miR-524-5p, hsa-miR-202-3p
